Human bocavirus isolate SH1 VP1
Homo sapiens, Enrichr library Virus-Host PPI P-HIPSTer 2020

Set type: human proteins that interact, or are predicted to interact, with a virus or viral protein
Resource: http://phipster.org/

Genes (22):
AP2A1, B2M, BRCA1, CD8A, CTNNB1, DIAPH1, EZR, FASLG, GRB2, NPM1, SFN, SRC, SRPK2, STAT1, STAT3, VARS1, YWHAB, YWHAE, YWHAG, YWHAH, YWHAQ, YWHAZ
